regulation of protein-containing complex disassembly
Rattus norvegicus, Gene Ontology annotations

Any process that modulates the frequency, rate or extent of protein complex disassembly, the disaggregation of a protein complex into its constituent components.

Identifier: GO:0043244
Parent terms: is a regulation of cellular component organization
Regulates: regulates protein-containing complex disassembly
Child terms with annotated genes: regulation of translational termination (7); regulation of termination of DNA-templated transcription (9); negative regulation of protein-containing complex disassembly (79); positive regulation of protein-containing complex disassembly (40); regulation of COPII vesicle uncoating (1); regulation of autophagosome maturation (16); regulation of protein depolymerization (93)
Aspect: biological process
Evidence codes: IEA electronic annotation; ISO sequence orthology

Genes annotated directly (1):
- Irak3 (interleukin-1 receptor-associated kinase 3): involved in, IEA; ISO

Further genes annotated to more specific terms (131):
- 4933400A11Rik
- Actn2 (actinin alpha 2)
- Add1 (adducin 1)
- Add2 (adducin 2)
- Add3 (adducin 3)
- Adrb2 (adrenoceptor beta 2)
- Apc (APC regulator of WNT signaling pathway)
- Arhgef2 (Rho/Rac guanine nucleotide exchange factor 2)
- Arpc2 (actin related protein 2/3 complex, subunit 2)
- Asph (aspartate-beta-hydroxylase)
- Atg12 (autophagy related 12)
- Atg5 (autophagy related 5)
- Atxn7 (ataxin 7)
- Aurkb (aurora kinase B)
- Avil (advillin)
- Bbof1 (basal body orientation factor 1)
- Bmerb1 (bMERB domain containing 1)
- Bnip3 (BCL2 interacting protein 3)
- Calcoco2 (calcium binding and coiled-coil domain 2)
- Camsap1 (calmodulin regulated spectrin-associated protein 1)
- Camsap2 (calmodulin regulated spectrin-associated protein family, member 2)
- Capg (capping actin protein, gelsolin like)
- Capza1 (capping actin protein of muscle Z-line subunit alpha 1)
- Capza2 (capping actin protein of muscle Z-line subunit alpha 2)
- Capza3 (capping actin protein of muscle Z-line subunit alpha 3)
- Capzb (capping actin protein of muscle Z-line subunit beta)
- Carmil1 (capping protein regulator and myosin 1 linker 1)
- Carmil2 (capping protein regulator and myosin 1 linker 2)
- Ccdc88c (coiled-coil and HOOK domain protein 88C)
- Cfl1 (cofilin 1)
- Cfl2 (cofilin 2)
- Cib1 (calcium and integrin binding 1)
- Ckap2 (cytoskeleton associated protein 2)
- Ckap2l (cytoskeleton associated protein 2-like)
- Clasp1 (cytoplasmic linker associated protein 1)
- Clasp2 (cytoplasmic linker associated protein 2)
- Clec16a (C-type lectin domain containing 16A)
- Clip2 (CAP-GLY domain containing linker protein 2)
- Cln3 (CLN3 lysosomal/endosomal transmembrane protein, battenin)
- Cracd (capping protein inhibiting regulator of actin dynamics)
- Diaph3 (diaphanous-related formin 3)
- Dstn (destrin, actin depolymerizing factor)
- Eif5a2 (eukaryotic translation initiation factor 5A2)
- Eml4 (EMAP like 4)
- Eps8 (EGFR pathway substrate 8, signaling adaptor)
- Etf1 (eukaryotic translation termination factor 1)
- F2rl1 (F2R like trypsin receptor 1)
- Fgf13 (fibroblast growth factor 13)
- Flii (FLII, actin remodeling protein)
- Fyco1 (FYVE and coiled-coil domain autophagy adaptor 1)
- Gas2l1 (growth arrest-specific 2 like 1)
- Gas2l2 (growth arrest-specific 2 like 2)
- Gsn (gelsolin)
- Gspt1 (G1 to S phase transition 1)
- Hdac6 (histone deacetylase 6)
- Hdgfl3 (HDGF like 3)
- Htr1a (5-hydroxytryptamine receptor 1A)
- Igf1r (insulin-like growth factor 1 receptor)
- Insr (insulin receptor)
- Irgm (immunity-related GTPase M)
- Jmjd4 (jumonji domain containing 4)
- Katnb1 (katanin regulatory subunit B1)
- Kif21a (kinesin family member 21A)
- Lima1 (LIM domain and actin binding 1)
- Lmod1 (leiomodin 1)
- Lmod2 (leiomodin 2)
- Lmod3 (leiomodin 3)
- Map1a (microtubule-associated protein 1A)
- Map1b (microtubule-associated protein 1B)
- Map1s (microtubule-associated protein 1S)
- Map6d1 (MAP6 domain containing 1)
- Mid1 (midline 1)
- Mid1ip1 (MID1 interacting protein 1)
- Mtpn (myotrophin)
- Nav3 (neuron navigator 3)
- Nes (nestin)
- Oga (O-GlcNAcase)
- Ogfod1 (2-oxoglutarate and iron-dependent oxygenase domain containing 1)
- Pdxp (pyridoxal phosphatase)
- Per2 (period circadian regulator 2)
- Phf23 (PHD finger protein 23)
- Pik3ca (phosphatidylinositol-4,5-bisphosphate 3-kinase, catalytic subunit alpha)
- Plek (pleckstrin)
- Plekhh2 (pleckstrin homology, MyTH4 and FERM domain containing H2)
- Ppp1ca (protein phosphatase 1 catalytic subunit alpha)
- Ppp1r10 (protein phosphatase 1, regulatory subunit 10)
- Prr3 (proline rich 3)
- Rdx (radixin)
- Rubcn (rubicon autophagy regulator)
- Scaf4 (SR-related CTD-associated factor 4)
- Scaf8 (SR-related CTD-associated factor 8)
- Scin (scinderin)
- Sema5a (semaphorin 5A)
- Setx (senataxin)
- Sh3bp1 (SH3-domain binding protein 1)
- Shfl (shiftless antiviral inhibitor of ribosomal frameshifting)
- Shisa5 (shisa family member 5)
- Shroom2 (shroom family member 2)
- Smcr8 (SMCR8-C9orf72 complex subunit)
- Spast (spastin)
- Specc1l (sperm antigen with calponin homology and coiled-coil domains 1-like)
- Spef1 (sperm flagellar and cilia associated 1)
- Stmn2 (stathmin 2)
- Svil (supervillin)
- Swap70 (switching B-cell complex subunit SWAP70)
- Taok1 (TAO kinase 1)
- Tbc1d25 (TBC1 domain family, member 25)
- Tecpr1 (tectonin beta-propeller repeat containing 1)
- Tmem39a (transmembrane protein 39a)
- Tmod1 (tropomodulin 1)
- Tmod2 (tropomodulin 2)
- Tmod3 (tropomodulin 3)
- Tmod4 (tropomodulin 4)
- Tnf (tumor necrosis factor)
- Tom1 (target of myb1 membrane trafficking protein)
- Tpm1 (tropomyosin 1)
- Tpx2 (TPX2, microtubule nucleation factor)
- Trim54 (tripartite motif-containing 54)
- Trpv4 (transient receptor potential cation channel, subfamily V, member 4)
- Ttbk2 (tau tubulin kinase 2)
- Twf1 (twinfilin actin-binding protein 1)
- Twf2 (twinfilin actin-binding protein 2)
- Ubqln4 (ubiquilin 4)
- Upf1 (UPF1, RNA helicase and ATPase)
- Vil1 (villin 1)
- Vill (villin-like)
- Washc2c (WASH complex subunit 2C)
- Wdr1 (WD repeat domain 1)
- Wdr47 (WD repeat domain 47)
- Wnk1 (WNK lysine deficient protein kinase 1)
- Zmpste24 (zinc metallopeptidase STE24)
